DG(20:1(11Z)/20:4(5Z,8Z,11Z,14Z)/0:0)
Homo sapiens, Harmonizome dataset HMDB Metabolites of Enzymes

Link: http://www.hmdb.ca/metabolites/HMDB07402
Set type: metabolite
Association: protein-metabolite associations by manual literature curation
Measurement: association by literature curation

Genes (121):
- AGK (acylglycerol kinase)
- AKAP13 (A-kinase anchoring protein 13)
- ARAF (A-Raf proto-oncogene, serine/threonine kinase)
- ARHGAP29 (Rho GTPase activating protein 29)
- ARHGAP45 (Rho GTPase activating protein 45)
- ARHGEF2 (Rho/Rac guanine nucleotide exchange factor 2)
- ARHGEF28 (Rho guanine nucleotide exchange factor 28)
- AWAT1 (acyl-CoA wax alcohol acyltransferase 1)
- AWAT2 (acyl-CoA wax alcohol acyltransferase 2)
- BRAF (B-Raf proto-oncogene, serine/threonine kinase)
- CDC42BPA (CDC42 binding protein kinase alpha)
- CDC42BPB (CDC42 binding protein kinase beta)
- CDC42BPG (CDC42 binding protein kinase gamma)
- CDIPT (CDP-diacylglycerol--inositol 3-phosphatidyltransferase)
- CDS1 (CDP-diacylglycerol synthase 1)
- CDS2 (CDP-diacylglycerol synthase 2)
- CEL (carboxyl ester lipase)
- CHN1 (chimerin 1)
- CHN2 (chimerin 2)
- CHPT1 (choline phosphotransferase 1)
- CIT (citron rho-interacting serine/threonine kinase)
- DAGLA (diacylglycerol lipase alpha)
- DAGLB (diacylglycerol lipase beta)
- DEF8 (differentially expressed in FDCP 8 homolog)
- DGAT1 (diacylglycerol O-acyltransferase 1)
- DGAT2 (diacylglycerol O-acyltransferase 2)
- DGAT2L6 (diacylglycerol O-acyltransferase 2 like 6)
- DGKA (diacylglycerol kinase alpha)
- DGKB (diacylglycerol kinase beta)
- DGKD (diacylglycerol kinase delta)
- DGKE (diacylglycerol kinase epsilon)
- DGKG (diacylglycerol kinase gamma)
- DGKH (diacylglycerol kinase eta)
- DGKI (diacylglycerol kinase iota)
- DGKK (diacylglycerol kinase kappa)
- DGKQ (diacylglycerol kinase theta)
- DGKZ (diacylglycerol kinase zeta)
- GAL3ST1 (galactose-3-O-sulfotransferase 1)
- GMIP (GEM interacting protein)
- KSR1 (kinase suppressor of ras 1)
- KSR2 (kinase suppressor of ras 2)
- LIPA (lipase A, lysosomal acid type)
- LIPC (lipase C, hepatic type)
- LIPE (lipase E, hormone sensitive type)
- LIPF (lipase F, gastric type)
- LIPG (lipase G, endothelial type)
- LPL (lipoprotein lipase)
- MOGAT1 (monoacylglycerol O-acyltransferase 1)
- MOGAT2 (monoacylglycerol O-acyltransferase 2)
- MOGAT3 (monoacylglycerol O-acyltransferase 3)
- MYO9A (myosin IXA)
- MYO9B (myosin IXB)
- PCYT1A (phosphate cytidylyltransferase 1A, choline)
- PDZD8 (PDZ domain containing 8)
- PGS1 (phosphatidylglycerophosphate synthase 1)
- PITPNM1 (phosphatidylinositol transfer protein membrane associated 1)
- PLCB1 (phospholipase C beta 1)
- PLCB2 (phospholipase C beta 2)
- PLCB3 (phospholipase C beta 3)
- PLCB4 (phospholipase C beta 4)
- PLCD1 (phospholipase C delta 1)
- PLCD3 (phospholipase C delta 3)
- PLCD4 (phospholipase C delta 4)
- PLCE1 (phospholipase C epsilon 1)
- PLCG1 (phospholipase C gamma 1)
- PLCG2 (phospholipase C gamma 2)
- PLCH1 (phospholipase C eta 1)
- PLCH2 (phospholipase C eta 2)
- PLCZ1 (phospholipase C zeta 1)
- PLEKHM1 (pleckstrin homology and RUN domain containing M1)
- PLEKHM1P1 (pleckstrin homology and RUN domain containing M1 pseudogene 1)
- PLEKHM3 (pleckstrin homology domain containing M3)
- PLPP1 (phospholipid phosphatase 1)
- PLPP2 (phospholipid phosphatase 2)
- PLPP3 (phospholipid phosphatase 3)
- PNLIP (pancreatic lipase)
- PNLIPRP1 (pancreatic lipase related protein 1)
- PNLIPRP2 (pancreatic lipase related protein 2 (gene/pseudogene))
- PNLIPRP3 (pancreatic lipase related protein 3)
- PNPLA2 (patatin like domain 2, triacylglycerol lipase)
- PNPLA3 (patatin like domain 3, 1-acylglycerol-3-phosphate O-acyltransferase)
- PNPLA4 (patatin like domain 4, phospholipase and triacylglycerol lipase)
- PRKCA (protein kinase C alpha)
- PRKCB (protein kinase C beta)
- PRKCD (protein kinase C delta)
- PRKCE (protein kinase C epsilon)
- PRKCG (protein kinase C gamma)
- PRKCH (protein kinase C eta)
- PRKCI (protein kinase C iota)
- PRKCQ (protein kinase C theta)
- PRKCZ (protein kinase C zeta)
- PRKD1 (protein kinase D1)
- PRKD2 (protein kinase D2)
- PRKD3 (protein kinase D3)
- RACGAP1 (Rac GTPase activating protein 1)
- RAF1 (Raf-1 proto-oncogene, serine/threonine kinase)
- RAPGEF2 (Rap guanine nucleotide exchange factor 2)
- RASGRP1 (RAS guanyl releasing protein 1)
- RASGRP2 (RAS guanyl releasing protein 2)
- RASGRP3 (RAS guanyl releasing protein 3)
- RASGRP4 (RAS guanyl releasing protein 4)
- RASSF1 (Ras association domain family member 1)
- RASSF5 (Ras association domain family member 5)
- ROCK1 (Rho associated coiled-coil containing protein kinase 1)
- ROCK2 (Rho associated coiled-coil containing protein kinase 2)
- SGMS1 (sphingomyelin synthase 1)
- SGMS2 (sphingomyelin synthase 2)
- SNTG1 (syntrophin gamma 1)
- STAC (SH3 and cysteine rich domain)
- STAC2 (SH3 and cysteine rich domain 2)
- STAC3 (SH3 and cysteine rich domain 3)
- TNS2 (tensin 2)
- TRPC3 (transient receptor potential cation channel subfamily C member 3)
- TRPC6 (transient receptor potential cation channel subfamily C member 6)
- TRPC7 (transient receptor potential cation channel subfamily C member 7)
- UNC13A (unc-13 homolog A)
- UNC13B (unc-13 homolog B)
- UNC13C (unc-13 homolog C)
- VAV1 (vav guanine nucleotide exchange factor 1)
- VAV2 (vav guanine nucleotide exchange factor 2)
- VAV3 (vav guanine nucleotide exchange factor 3)
